Organism: Rattus norvegicus
Source: PathWhiz, Enrichment Map gene sets
Note: members projected from human orthologs

Genes (7):
- Prkcb (protein kinase C, beta)
- Hrh1 (histamine receptor H 1)
- Nfkb1 (nuclear factor kappa B subunit 1)
- Gnb1 (G protein subunit beta 1)
- Itpr1 (inositol 1,4,5-trisphosphate receptor, type 1)
- Plcb1 (phospholipase C beta 1)
- Gnaq (G protein subunit alpha q)

Pathway: Emedastine H1-Antihistamine Action
Identifier: PW061990
